# Eid2b

Organism: Mus musculus
Source: miEAA, miRTarBase mature

microRNAs (4):
- mmu-miR-669h-5p
- mmu-miR-1941-5p
- mmu-miR-452-3p
- mmu-miR-1934-5p
